# alkaline phosphatase activity

Organism: Xenopus tropicalis
Source: Gene Ontology annotations
Aspect: molecular function
Evidence codes: IBA biological aspect of ancestor; IEA electronic annotation

Catalysis of the reaction: a phosphate monoester + H2O = an alcohol + phosphate, with an alkaline pH optimum.

Genes annotated directly (3):
- alpi.2 (alkaline phosphatase, intestinal, gene 2): enables, IEA; IBA
- alpi (alkaline phosphatase, intestinal, gene 1): enables, IEA; IBA
- alpl (alkaline phosphatase, liver/bone/kidney): enables, IEA; IBA

Identifier: GO:0004035
Parent terms: is a phosphatase activity
